Organism: Homo sapiens
Source: Rat Genome Database disease ontology annotations
Evidence codes: IAGP association of genotype and phenotype

Genes annotated directly (2):
- GLO1 (glyoxalase I): IAGP from ClinVar
- SIX5 (SIX homeobox 5): IAGP from ClinVar; IAGP from OMIM; IAGP from ClinVar PMID:17357085; 2 more

Disease: branchiootorenal syndrome 2
A branchiootorenal syndrome that has material basis in heterozygous mutation in the SIX5 gene on chromosome 19q13.32.
Identifier: DOID:0111424
Synonyms: BOR2
Parent terms: is a branchiootorenal syndrome
